Organism: Homo sapiens
Source: Harmonizome dataset DGIdb Drug Targets 2026
Set type: drug
Association: protein-drug associations by data aggregation and curation
Measurement: association by data aggregation

Genes (19):
TMCO6, ORMDL3, CD163, CA10, CCL5, ZNF432, CD14, GLCCI1, TNFRSF8, PLA2G4A, IL10, CYP3A5, HSPA4, IL1B, NR3C1, CSF2, NR3C2, PGR, CYP3A4

Set: FLUTICASONE
Link: https://dgidb.org/results?searchType=drug&searchTerms=FLUTICASONE
